Organism: Mus musculus
Source: Enrichr library MGI Mammalian Phenotype 2017
Set type: genes associated with a phenotype

Genes (63):
Akr1a1, Ank, Bgn, Cldn18, Cnot3, Col1a1, Col1a2, Creb3l1, Csf1, Csf1r, Dll3, Ebf2, Eif2ak3, Esr1, F2r, Fam20c, Fgf23, Fgfr3, Fig4, Flnb, Fzd9, Galc, GULOP, Iapp, Ibsp,
Ighm, Il6, Il6st, Inpp5d, Irs1, Isg15, Kitl, Kl, Klf10, Lmna, Msx2, Ncor2, Nfix, Nlrp3, Notch2, Pax8, Phex, Phospho1, Runx2, Runx3, Samd4, Scube2, Sfrp4, Slc30a5, Snx10,
Tcirg1, Terc, Thra, Thrb, Tle4, Tmem119, Tnfrsf11a, Trpv5, Tshr, Vdr, Wnt16, Wwox, Zmpste24

Gene set: MP:0000135 decreased compact bone thickness
